ABpraappap
Caenorhabditis elegans, Alliance of Genome Resources curated wild-type expression

Embryonic cell of pedigree ABpraappap, precursor of hyp6 syncytium.

Identifier: WBbt:0006527
Parent terms: is a embryonic cell

Genes expressed here (3):
- egl-18 (Putative transcription factor egl-18): (Nematoda Life Stage, in situ reporter) PMID:11532911
- elt-6 (Transcription factor elt-6): (Nematoda Life Stage, in situ reporter) PMID:11532911
- ten-1 (EGF-like domain-containing protein;Teneurin-1;Tox-GHH domain-containing protein): (Nematoda Life Stage, in situ reporter) PMID:15936327
